PMC8933915-12935 2022 2542 MOESM8 ESM.xlsx-MET GS-TAC MET
Homo sapiens, Enrichr library Rummagene kinases

Study: PMC8933915
Set type: gene sets mined from supplementary tables of open-access papers
Resource: https://rummagene.com/

Genes (90):
ABCA12, ABCC3, ABRAXAS1, ACSL1, AKR1C1, AKR1C2, AKR1C3, AKR1C4, ASNS, ASS1, ATF4, ATXN1, BAIAP2L1, BGN, BTG2, CALCOCO1, CD55, CDKL2, CDKN1A, CDON, CHAC1, CLIC4, CREB5, CREBRF, CYP1A1,
DDIT3, DDIT4, DTNA, DYRK1B, EDA2R, EID3, EPHA4, ERICH2, FAM171B, GABARAPL1, GABARAPL3, GDF15, GPNMB, HDAC5, HERPUD1, HMOX1, IL17RE, JMY, KDM5B, KDM7A, KLF7, KLHL36, LCP1, LETMD1, MAP1B,
MXI1, NIBAN1, NIPAL2, NR1D1, NUPR1, PARP8, PCDH1, PCK2, PER3, PHGDH, PLEKHG1, PNRC1, PRSS8, PSAT1, PTCH1, R3HDM2, RAP1GAP, RHOQ, RRAGD, SESN2, SLC25A27, SLC43A1, SLC6A9, SLC7A11, SPRY1,
SQSTM1, STC2, TCP11L2, TP53INP1, TPCN1, TTC39B, UBE2H, ULBP1, ULBP2, ULBP3, VEGFA, YPEL2, YPEL5, ZFAND1, ZNF277
